organophosphate metabolic process
Homo sapiens, Harmonizome dataset GO Biological Process Annotations 2025

The chemical reactions and pathways involving organophosphates, any phosphate-containing organic compound. (Gene Ontology, GO_0019637)

Link: http://amigo.geneontology.org/amigo/term/GO:0019637
Set type: biological process
Association: gene-biological process associations from curated gene annotations
Measurement: association by literature curation

Genes (84):
- ALDOB (aldolase, fructose-bisphosphate B)
- INPP5J (inositol polyphosphate-5-phosphatase J)
- TIPE3 (TNF alpha induced protein 8 like 3)
- CYP2W1 (cytochrome P450 family 2 subfamily W member 1)
- MOCOS (molybdenum cofactor sulfurase)
- PLPP1 (phospholipid phosphatase 1)
- ANGPTL3 (angiopoietin like 3)
- IP6K1 (inositol hexakisphosphate kinase 1)
- PLA2G15 (phospholipase A2 group XV)
- PLPP5 (phospholipid phosphatase 5)
- PON1 (paraoxonase 1)
- HOOK3 (hook microtubule tethering protein 3)
- PLA2G3 (phospholipase A2 group III)
- MAP4K2 (mitogen-activated protein kinase kinase kinase kinase 2)
- PLCD1 (phospholipase C delta 1)
- SYNJ1 (synaptojanin 1)
- INPP5A (inositol polyphosphate-5-phosphatase A)
- GNPDA1 (glucosamine-6-phosphate deaminase 1)
- PLCB2 (phospholipase C beta 2)
- PLB1 (phospholipase B1)
- NFS1 (NFS1 cysteine desulfurase)
- IPPK (inositol-pentakisphosphate 2-kinase)
- CLN8 (CLN8 transmembrane ER and ERGIC protein)
- IP6K3 (inositol hexakisphosphate kinase 3)
- PLAAT4 (phospholipase A and acyltransferase 4)
- PLA2G2E (phospholipase A2 group IIE)
- LPCAT4 (lysophosphatidylcholine acyltransferase 4)
- PLPPR5 (phospholipid phosphatase related 5)
- G6PC1 (glucose-6-phosphatase catalytic subunit 1)
- THTPA (thiamine triphosphatase)
- PLPPR3 (phospholipid phosphatase related 3)
- PCNX4 (pecanex 4)
- PLA2G2A (phospholipase A2 group IIA)
- MOCS3 (molybdenum cofactor synthesis 3)
- PLAAT3 (phospholipase A and acyltransferase 3)
- OCRL (OCRL inositol polyphosphate-5-phosphatase)
- PLA2G2D (phospholipase A2 group IID)
- PFKP (phosphofructokinase, platelet)
- LCAT (lecithin-cholesterol acyltransferase)
- GDE1 (glycerophosphodiester phosphodiesterase 1)
- PLPP3 (phospholipid phosphatase 3)
- PFKM (phosphofructokinase, muscle)
- TAC4 (tachykinin precursor 4)
- PFKFB3 (6-phosphofructo-2-kinase/fructose-2,6-biphosphatase 3)
- GFPT2 (glutamine--fructose-6-phosphate transaminase 2)
- HKDC1 (hexokinase domain containing 1)
- PLPPR4 (phospholipid phosphatase related 4)
- IP6K2 (inositol hexakisphosphate kinase 2)
- FBP1 (fructose-bisphosphatase 1)
- PLPP4 (phospholipid phosphatase 4)
- AGPAT2 (1-acylglycerol-3-phosphate O-acyltransferase 2)
- PFKL (phosphofructokinase, liver type)
- AGPAT1 (1-acylglycerol-3-phosphate O-acyltransferase 1)
- HOOK2 (hook microtubule tethering protein 2)
- PIP4P1 (phosphatidylinositol-4,5-bisphosphate 4-phosphatase 1)
- PLPP2 (phospholipid phosphatase 2)
- PFKFB2 (6-phosphofructo-2-kinase/fructose-2,6-biphosphatase 2)
- INPP5B (inositol polyphosphate-5-phosphatase B)
- INPP4B (inositol polyphosphate-4-phosphatase type II B)
- PPIP5K1 (diphosphoinositol pentakisphosphate kinase 1)
- INPP4A (inositol polyphosphate-4-phosphatase type I A)
- PLA2G5 (phospholipase A2 group V)
- NUDT14 (nudix hydrolase 14)
- PLPPR1 (phospholipid phosphatase related 1)
- IPMK (inositol polyphosphate multikinase)
- UBL4A (ubiquitin like 4A)
- PLAA (phospholipase A2 activating protein)
- PFKFB1 (6-phosphofructo-2-kinase/fructose-2,6-biphosphatase 1)
- PLPPR2 (phospholipid phosphatase related 2)
- NUDT5 (nudix hydrolase 5)
- ACP6 (acid phosphatase 6, lysophosphatidic)
- G6PC2 (glucose-6-phosphatase catalytic subunit 2)
- LOC112694756 (uncharaterized LOC112694756)
- G6PC3 (glucose-6-phosphatase catalytic subunit 3)
- MINPP1 (multiple inositol-polyphosphate phosphatase 1)
- GPX4 (glutathione peroxidase 4)
- PFKFB4 (6-phosphofructo-2-kinase/fructose-2,6-biphosphatase 4)
- LGALS13 (galectin 13)
- LPL (lipoprotein lipase)
- PLA2G4C (phospholipase A2 group IVC)
- PPIP5K2 (diphosphoinositol pentakisphosphate kinase 2)
- ALDOC (aldolase, fructose-bisphosphate C)
- GFPT1 (glutamine--fructose-6-phosphate transaminase 1)
- ALOX15B (arachidonate 15-lipoxygenase type B)
